# RARA (retinoic acid receptor alpha)

Organism: Homo sapiens
Source: ChEA3 tissue library, fibroblast
Content: genes co-expressed with the factor in samples of this tissue

Co-expressed genes (300):
MLLT1, WDTC1, PPP1R9B, AP2A1, TNRC18, SRC, PLXND1, NUCB1, RAB11FIP3, ZNF865, CTIF, CIC, PLXNB2, ABCA2, CNOT12, SCAF1, ABL1, WIZ, MRC2, TLE5, LTBP3, NDST1, CDC42EP1, CDC42BPB, SBNO2,
PACS1, GRINA, FBRS, PIP5K1C, CUEDC1, BCL9L, SORBS3, ADGRA2, HSPG2, NCOR2, SKI, SLC38A10, DVL3, ERF, LRP1, TBKBP1, GNA11, MINK1, BTBD2, PLXNA1, SYDE1, ZNF777, RAI1, BAHCC1, UBXN6,
MAP7D1, MGRN1, MEF2D, PLEKHM2, TMEM259, AP2A2, EVI5L, ZBTB7B, LAMB2, PIK3R2, KIRREL1, GLIS2, TMEM250, ATN1, THRA, MEGF8, KCTD11, CEP170B, CLSTN1, TRIM8, NFIX, VASN, PPP1R12C, ARHGAP23, TFE3,
ZDHHC8, TNS2, HDAC7, TSC22D4, ZNF358, GNB2, PRKACA, SDF4, PKD1, USF2, TNFRSF1A, EMILIN1, CTDSP1, REXO1, PPDPF, ZFAND3, NSMF, MYO1C, RP11-958N24.1, LRP10, CHD3, EHBP1L1, MGAT4B, TRAF7, FKBP10,
OSBPL5, FKBP8, SCYL1, RXRA, RUSC2, ZBTB47, SLC2A4RG, ZNF512B, ATXN7L3, INF2, ZMIZ2, COL1A1, JDP2, EML3, LAMP1, COL16A1, RP11-1212A22.1, MAN2B1, CLPTM1, DNAJB2, TGFB1, PKN1, ARAP1, ZER1, MAPKAPK2,
TNS1, ADD1, PTMS, NFE2L1, LOXL1, SERPINH1, TMEM240, LZTS2, PDGFRB, COL5A1, LRP3, RAB5C, CIZ1, SEC16A, SLC4A2, ZSWIM8, SSBP4, ZBTB4, TBC1D9B, TTYH3, FBLN2, MIB2, SELENON, IER5L, STIM1,
TESK1, MARK4, RAB35, SNX33, CLCN7, IQSEC1, SLC12A4, ARHGEF2, RAPGEF1, HDAC5, MPRIP, MGAT1, CHPF, EHD2, UBALD1, RIN3, ABR, DLG4, WDR81, DMPK, BCAR1, FZR1, ARHGEF25, FURIN, ABHD17A,
CHPF2, MLLT6, NUMBL, GNAI2, TAOK2, PTK7, POFUT2, ZNF598, ZYX, HNRNPUL2-BSCL2, USP20, NLGN2, INPPL1, CSNK1G2, CD81, GJD3, ZC3H7B, ABCD1, GBF1, INTS1, RXRB, SH3GLB2, SLC9A1, RRBP1, UPF1,
MAST2, LASP1, ADAMTS10, SIRPA, TMEM184B, DAPK3, BGN, PPP1R18, MTSS2, SLC66A2, ANAPC2, AKT1, RAB11FIP5, EXOC7, NCKAP5L, GRK2, ARHGDIA, DAB2IP, COL6A1, CERCAM, COL6A2, CTSZ, PPP6R1, ULK1, CTDNEP1,
FBXW5, RUSF1, PPP6R2, PLBD2, UBTF, SBF1, ATRN, LRP5, CD99L2, TBC1D2B, TLN1, CTDSP2, KLF16, GAA, MXRA8, CYTH3, LMF2, ACTN4, AEBP1, PRKCSH, FLNA, RING1, CNTNAP1, CD248, MED25,
TIMP2, ATP8B2, CARM1, NELFB, SUPT5H, SIX5, ECE1, STRN4, AKT1S1, GIPC1, HIC1, PIEZO1, UBAP1, EHD1, H6PD, PXDC1, P4HB, NAGLU, OTUD5, TTC7A, MYL9, ADAM15, PNPLA6, ADAMTS2, MYO9B,
CSF1, METRNL, ORMDL3, ELK1, PFKL, PRR12, GPC1, KDM4B, KANK2, ANKRD52, MARK2, RAB3IL1, ATG9A, PKD1P1, GALNT2, MRTFA, FSCN1, CALCOCO1, CLIP2, MAPK7, NUMA1, EVC, WASF2, ARHGEF11, TMEM127
